# Recurrent staphylococcal infections

Organism: Homo sapiens
Source: Human Phenotype Ontology gene annotations

Increased susceptibility to staphylococcal infections as manifested by recurrent episodes of staphylococcal infections.

Genes with this phenotype in their diseases (5):
- IRAK4 (interleukin 1 receptor associated kinase 4): immunodeficiency 67 (OMIM:607676, 3/3); Transient predisposition to invasive pyogenic bacterial infection (ORPHA:70592, very frequent)
- ITGB2 (integrin subunit beta 2): leukocyte adhesion deficiency 1 (OMIM:116920)
- LYST (lysosomal trafficking regulator): Chédiak-Higashi syndrome (ORPHA:167, frequent)
- MYD88 (MYD88 innate immune signal transduction adaptor): Transient predisposition to invasive pyogenic bacterial infection (ORPHA:70592, very frequent)
- PGM3 (phosphoglucomutase 3): immunodeficiency 23 (OMIM:615816, 5/8)

Further genes annotated to more specific terms (32):
NCF1, STX1A, CFTR, CIITA, FOXN1, RFX5, RFXANK, SLC26A9, RFXAP, NCF2, HMOX1, GCLC, CYBB, KCNN4, CEACAM3, HFE, CLCA4, SLC9A3, TGFB1, FCN3, STAT3, SERPINA1, GSTM3, MIF, SLC6A14,
NTRK1, IL17RA, CYBA, SLC11A1, EDNRA, CEACAM6, DCTN4

Identifier: HP:0007499
Parent terms: is a Recurrent bacterial infections
Child terms with annotated genes: Recurrent Staphylococcus aureus infection (33)
